UBE2M
Homo sapiens, miEAA, NPInter mature

microRNAs (18):
hsa-miR-10a-3p hsa-miR-10b-3p hsa-miR-1228-3p hsa-miR-185-3p hsa-miR-1908-5p hsa-miR-1909-3p hsa-miR-296-3p hsa-miR-328-3p hsa-miR-331-3p hsa-miR-4305 hsa-miR-491-3p hsa-miR-608 hsa-miR-663a hsa-miR-664a-3p hsa-miR-885-3p hsa-miR-93-3p hsa-miR-939-5p hsa-miR-944
